microRNA set: chondroitin sulfate proteoglycan biosynthetic process (GO:0050650)
Species: Homo sapiens
Database: miEAA, GO Annotations indirect mature

microRNAs (59):
- hsa-miR-215-5p
- hsa-miR-1-3p
- hsa-miR-6749-3p
- hsa-miR-199b-5p
- hsa-miR-5692b
- hsa-miR-1825
- hsa-miR-4530
- hsa-miR-5583-3p
- hsa-miR-765
- hsa-miR-627-3p
- hsa-miR-3620-3p
- hsa-miR-335-5p
- hsa-miR-124-3p
- hsa-miR-670-3p
- hsa-let-7b-5p
- hsa-miR-665
- hsa-miR-548n
- hsa-miR-92a-3p
- hsa-miR-192-5p
- hsa-miR-10b-5p
- hsa-miR-4786-3p
- hsa-miR-135a-3p
- hsa-miR-16-5p
- hsa-miR-4255
- hsa-miR-199a-5p
- hsa-miR-153-5p
- hsa-miR-377-3p
- hsa-miR-1238-3p
- hsa-miR-6871-3p
- hsa-miR-6792-3p
- hsa-miR-26b-5p
- hsa-miR-29b-3p
- hsa-miR-3925-3p
- hsa-miR-126-5p
- hsa-miR-132-3p
- hsa-miR-615-3p
- hsa-miR-10a-5p
- hsa-miR-4517
- hsa-miR-1250-3p
- hsa-miR-1178-5p
- hsa-miR-616-3p
- hsa-miR-4310
- hsa-miR-1226-3p
- hsa-miR-193b-3p
- hsa-miR-20a-5p
- hsa-miR-19b-3p
- hsa-miR-18a-5p
- hsa-miR-548l
- hsa-miR-124-5p
- hsa-miR-5692c
- hsa-miR-130b-3p
- hsa-miR-3663-3p
- hsa-miR-93-5p
- hsa-miR-7157-5p
- hsa-miR-338-3p
- hsa-miR-766-3p
- hsa-miR-1182
- hsa-miR-4691-5p
- hsa-miR-4326
